Organism: Escherichia coli K-12
Source: Gene Ontology annotations
Aspect: molecular function
Evidence codes: IEA electronic annotation

Genes annotated directly (1):
- ycjX (DUF463 domain-containing protein YcjX): enables, IEA

GO term: G protein activity
A molecular function regulator that cycles between active GTP-bound and inactive GDP-bound states. In its active state, binds to a variety of effector proteins to regulate cellular processes. Intrinsic GTPase activity returns the G protein to its GDP-bound state. The return to the GDP-bound state can be accelerated by the action of a GTPase-activating protein (GAP).
Identifier: GO:0003925
Synonyms: signaling G protein activity
Parent terms: is a GTPase activity; is a molecular function regulator activity
